Organism: Escherichia coli K-12
Source: Gene Ontology annotations
Aspect: molecular function
Evidence codes: EXP inferred from experiment; IBA biological aspect of ancestor; IDA direct assay; IEA electronic annotation

Genes annotated directly (1):
- trpS: enables, EXP PMID:10918062; IDA PMID:4371652; IEA; IBA

GO term: tryptophan-tRNA ligase activity
Catalysis of the reaction: ATP + L-tryptophan + tRNA(Trp) = AMP + diphosphate + L-tryptophanyl-tRNA(Trp).
Identifier: GO:0004830
Synonyms: tryptophanyl-tRNA synthetase activity
Parent terms: is a aminoacyl-tRNA ligase activity
